# α-Conotoxin Vc1.1 TFA

Organism: Homo sapiens
Source: Probes & Drugs

Targets (4):
- CHRNA10 (cholinergic receptor nicotinic alpha 10 subunit): cellular pActivity 6.25
- CHRNA9 (cholinergic receptor nicotinic alpha 9 subunit): cellular pActivity 6.25
- GABBR1 (gamma-aminobutyric acid type B receptor subunit 1): cellular pActivity 8.62
- GABBR2 (gamma-aminobutyric acid type B receptor subunit 2): cellular pActivity 8.62
